GOMF_PRE_MRNA_5_SPLICE_SITE_BINDING
Mus musculus, MSigDB 2026.2.Mm, GO molecular function

pre-mRNA 5'-splice site binding

Exact source: GO:0030627

Members (196):
Gm22534, Gm26505, Gm23303, Gm23464, Gm24032, Gm26312, Gm23031, Gm23664, Gm26249, Gm25514, Gm25481, Gm24547, Gm22155, Gm25730, Gm22866, Gm23928, Gm22741, Gm22177, Gm26057, Gm22054, Gm23494, Gm26357, Gm22809, Gm23226, Gm24924,
Gm25818, Rnu11, Gm24833, Gm24038, Gm24526, Gm23796, Gm25581, Gm25130, Gm23294, Gm23467, Gm23838, Gm23336, Gm22472, Gm25115, Gm23054, Gm22105, Gm24725, Gm25280, Snrpc, Gm24200, Gm25589, Gm24136, Gm24251, Gm23895, Gm26110,
Prpf39, Gm23021, Gm23322, Gm24036, Gm23511, Gm25421, Gm26473, Gm23850, Gm23692, Gm22868, Gm23000, Gm23100, Gm23509, Gm23735, Gm24030, Gm26007, Gm23376, Gm23727, Gm26044, Gm25542, Gm22507, Gm23738, Gm26046, Gm24977, Gm24890,
Gm22456, Gm22978, Gm25630, Gm23497, Gm22361, Gm23470, Gm22042, Gm23239, Gm22810, Gm25201, Gm25587, Gm24446, Gm25938, Gm23845, Gm24621, Gm24922, Gm23680, Gm23099, Gm22739, Gm22248, Gm23447, Gm22031, Gm26361, Gm24046, Gm22350,
Gm24291, Gm23737, Gm22082, Gm26263, Gm24524, Gm25627, Gm25097, Gm22656, Gm23741, Gm25124, Gm25721, Gm26126, Gm25650, Gm22126, Gm24691, Gm25513, Gm22945, Gm23405, Gm24145, Gm25338, Gm23485, Gm26264, Gm22220, Gm24409, Gm24624,
Gm22658, Gm23039, Gm23510, Gm24831, Gm22738, Gm24940, Gm23040, Gm24405, Gm26121, Gm23879, Gm22979, Gm25785, Gm22513, Gm23238, Gm22145, Gm24626, Gm25134, Gm24788, Gm25411, Gm23050, Gm25308, Gm24004, Gm25728, Gm25489, Gm25831,
Gm25704, Gm24041, Gm25682, Gm22317, Gm22713, Gm23249, Gm24671, Gm25140, Gm24152, Gm24622, Gm23330, Gm23980, Gm22826, Gm23101, Gm25184, Gm23686, Gm22847, Gm25926, Gm25005, Gm25796, Gm23435, Gm22043, Gm23230, Gm23458, Gm26442,
Gm25189, Gm22283, Gm24056, Gm26244, Gm23109, Gm25699, Gm23240, Gm23972, Gm24929, Gm23518, Gm24274, Gm26150, Gm25309, Gm26146, Gm25260, Gm25004, Gm25515, Gm23540, Gm24192, Gm23441, Gm25541
